Organism: Homo sapiens
Source: ChEA3 tissue library, colon
Content: genes co-expressed with the factor in samples of this tissue

Co-expressed genes (300):
NUDT3, PRICKLE2, R3HDM2, SSPN, NFATC3, RRN3P2, YTHDF3, GFOD3P, RP11-231C14.6, ZFP92, CSPG4P11, TP53TG3D, ERLEC1P1, FLG, RP11-458D21.5, KIZ, KIAA1614, RP11-1277A3.2, MTURN, PDPR, OR8T1P, AF011889.5, GUCY1A2, SERTM2, RP11-266K4.1,
KIF28P, AC108938.5, CCPG1, JAKMIP3, UHRF2P1, ZCCHC18, ZFP90, SMIM35, ZNF883, RP11-206L10.8, RP11-69H7.2, CLVS2, BMS1P2, NBPF6, ENPP7P4, TMED11P, BP-2171C21.2, RP11-106M3.2, HAPSTR1, CEACAM20, LINC00674, STRIP1, VPS11, PZP2P, TTBK2,
CALR4P, AC007875.2, GPR79P, OR5AH1P, RP13-33H18.1, CSPG4P5, BP-2189O9.2, SPDYE18, ENPP7P2, RPSAP41, AC004381.8, VIPR2, RP11-848G14.2, RP11-403I13.4, ABCB1, RP11-495P10.10, RP4-614O4.11, SLC25A24P1, GOLGA8M, OR2A1, RSU1P3, AC007283.4, CD99P1, RP11-204M4.2, NBPF5P,
RP3-465N24.5, HMGN2P35, CSPG4P13, RP11-553K23.2, RP11-505K9.4, AC016582.2, RPL13P6, BMS1P7, RP3-511B24.5, OR7E13P, RP11-50E11.2, ACOT6, RP11-343C2.9, AC097374.2, CTXN2, AC130709.1, CR848007.2, HSFY2, RP11-885B4.2, OR5BK1P, ANTXRLP1, ULK4P2, MED28P7, INCA1, RP11-119D9.4,
SCAMP1, OR52H2P, NUP210P3, RP11-481L19.2, EIF4ENIF1, ZNF337, RP11-382B18.5, RFPL1, GIMD1, RPS21P4, RP11-100G15.12, DEFB109B, ENPP7P1, GABARAPL3, ZNF839P1, HMGN2P47, RP11-303G3.6, RP11-262H14.11, RP11-574E24.3, HCG22, RP4-777O23.3, NBPF1, CCDC179, CTC-250P20.2, RP11-481L19.3,
IFITM4P, PPP1R2P1, CTD-2313N18.7, MOXD2P, RP13-210D15.9, GRIFIN, UBE2L2, AC005779.2, TRGV1, KCNK4, ENPP7P3, ENPP7P7, RP11-1223D19.1, CTC-295J13.3, TAOK1, DEFB131A, DEFB109D, MGAM2, RP11-157L3.6, C5orf67, SEC16B, HMGN2P38, RP11-84A14.6, RP11-403I13.9, CTD-2207L17.1,
RP13-210D15.4, AC007228.8, PTP4A1P6, RP11-15B24.3, PGBD4P3, AP005242.1, SPINK7, DEFB109A, CLDN34, NIPA2P1, PGA5, RP11-369J21.13, PARP4P3, GLUD1P6, AC213203.1, RP11-433C9.3, RP1-172N19.1, RPL23AP1, AC131097.4, RP11-23J9.7, RP11-192I24.1, RP11-755J8.1, RP11-402G3.3, RP11-508N22.9, RP11-248C1.3,
CEP164P1, RP11-74M13.5, MRPS6P2, AC144568.4, ETDB, TDH, PARGP1, CTD-2547E10.6, DASS-23B5.1, RP11-403P17.5, XX-FW81066F1.2, PDZK1P1, RP11-1221G12.2, KCNJ10, RP11-12A20.11, PFN1P3, RP11-404P21.9, SLC6A21P, FAM25G, PFN1P4, AC025263.3, BMS1P3, AC090958.5, TTC36, AC009120.3,
HMGB1P35, RP11-822E23.6, CYP4A26P, AP002884.2, FAM25BP, FAM238A, RP11-690I21.3, MT1CP, KRT73, RP11-113C12.4, RP13-461N9.2, RP11-402G3.5, ZNF550, RP11-141C7.5, MRPL35P3, PTCHD3P1, AC055876.1, CAPN3, RP11-440I14.4, IDSP1, HMGN2P27, SMURF2P1, AC000095.12, RP11-98L12.2, AC023908.1,
RP11-586K12.13, TRAJ53, RBMY2EP, PFN1P6, OR52V1P, ZNF705A, RP11-214K3.25, RP11-353N4.5, RP11-141C7.2, SNX18P26, PRSS51, TRIM26BP, CLEC20A, CASP8AP2, RP11-726G1.1, RP11-572F4.1, RP11-100G15.10, AMZ1, SPTLC1P1, ADAM20P1, RP11-526A4.1, BMS1P4, RP11-727A23.8, PPP2R2D, RP11-343C2.7,
TRIM17, ST3GAL1P1, RP11-340E6.1, OR14A2, PFN1P10, RP11-574K11.31, TEX21P, LMOD1, UBE2Q2P11, ERMAP, KRTAP5-11, BEND7, RP11-1396O13.1, KRTAP5-2, PPP1R2P2, KRT18P60, PCBP2, AC114737.3, SIGLEC22P, CPLX3, ZNF404, RP11-894J14.5, GABARAPL1, RTL1, PINK1,
RP11-741G21.1, ZNF137P, RAB40AL, SPECC1L-ADORA2A, RAB28P5, DNM1P51, RP11-474N8.9, RP11-96C23.11, ITGA9, SSPOP, ANKRD20A18P, SULT1A3, RBMY2TP, CREB1, AC073135.8, CICP6, AC010642.2, AL078584.1, RP11-23J9.6, AC010547.9, AC018804.6, CELF6, PLGLA, ANKRD18CP, RP11-295P9.13

Transcription factor: FOXN3 (forkhead box N3)
